Cell type: Effector CD4+ T cell, Peripheral blood
Species: Homo sapiens
Database: CellMarker 2.0
Cell Ontology: CL:0001044
Papers: Multimodally profiling memory T cells from a tuberculosis cohort identifies cell state associations with demographics, environment and disease. Nature immunology 2021 (PMID 34031617) | Integrating single-cell sequencing data with GWAS summary statistics reveals CD16+monocytes and memory CD8+T cells involved in severe COVID-19. Genome medicine 2022 (PMID 35172892)
Tissue: Peripheral blood
Condition: normal

Marker genes (8):
- CD3D (CD3 delta subunit of T-cell receptor complex): experiment (PMID 35172892)
- CD3E (CD3 epsilon subunit of T-cell receptor complex): experiment (PMID 35172892)
- CD4 (CD4 molecule): experiment (PMID 35172892)
- GNLY (granulysin): experiment (PMID 35172892)
- GZMB (granzyme B): experiment (PMID 35172892)
- PRDM1 (PR/SET domain 1): experiment (PMID 35172892)
- PRF1 (perforin 1): experiment (PMID 35172892)
- SELL (selectin L): reported as CD62L; experiment (PMID 34031617)
